# PD242112

Organism: Homo sapiens
Source: Probes & Drugs

Targets (4):
- ADRA2A (adrenoceptor alpha 2A): biochemical pActivity 5.96
- ADRA2B (adrenoceptor alpha 2B): biochemical pActivity 5.96
- ADRA2C (adrenoceptor alpha 2C): biochemical pActivity 5.96
- PNMT (phenylethanolamine N-methyltransferase): biochemical pActivity 7.77
